Organism: Homo sapiens
Source: Rat Genome Database disease ontology annotations
Evidence codes: IAGP association of genotype and phenotype

Genes annotated directly (1):
- PIEZO2 (piezo type mechanosensitive ion channel component 2): IAGP from ClinVar; IAGP from OMIM; IAGP from ClinVar PMID:24726473; 1 more

Disease: distal arthrogryposis type 5
A distal arthrogryposis characterized by distal arthrogryposis with ocular abnormalities that has material basis in heterozygous gain of function mutation in the PIEZO2 gene on chromosome 18p11.22-p11.21.
Identifier: DOID:0111608
Synonyms: arthrogryposis-oculomotor limitation-electroretinal anomalies syndrome; arthrogryposis with oculomotor limitation and electroretinal abnormalities; DA5; DAIIB; distal arthrogryposis type IIb; distal arthrogryposis with ophthalmoplegia
Parent terms: is a distal arthrogryposis; is a autosomal dominant disease; is a ophthalmoplegia; is a retinal disease
